Organism: Homo sapiens
Source: Harmonizome dataset GO Biological Process Annotations 2023
Set type: biological process
Association: gene-biological process associations from curated gene annotations
Measurement: association by literature curation

Genes (25):
- ABCD1 (ATP binding cassette subfamily D member 1)
- ABCD2 (ATP binding cassette subfamily D member 2)
- ABCD3 (ATP binding cassette subfamily D member 3)
- ABCD4 (ATP binding cassette subfamily D member 4)
- ACOT8 (acyl-CoA thioesterase 8)
- DNM1L (dynamin 1L)
- FIS1 (fission, mitochondrial 1)
- LONP2 (lon peptidase 2, peroxisomal)
- MFF (mitochondrial fission factor)
- PEX1 (peroxisomal biogenesis factor 1)
- PEX10 (peroxisomal biogenesis factor 10)
- PEX11A (peroxisomal biogenesis factor 11 alpha)
- PEX11B (peroxisomal biogenesis factor 11 beta)
- PEX11G (peroxisomal biogenesis factor 11 gamma)
- PEX12 (peroxisomal biogenesis factor 12)
- PEX14 (peroxisomal biogenesis factor 14)
- PEX16 (peroxisomal biogenesis factor 16)
- PEX19 (peroxisomal biogenesis factor 19)
- PEX2 (peroxisomal biogenesis factor 2)
- PEX3 (peroxisomal biogenesis factor 3)
- PEX6 (peroxisomal biogenesis factor 6)
- PEX7 (peroxisomal biogenesis factor 7)
- PLAAT3 (phospholipase A and acyltransferase 3)
- SEC16B (SEC16 homolog B, endoplasmic reticulum export factor)
- TMEM135 (transmembrane protein 135)

Gene list: peroxisome organization
A process that is carried out at the cellular level which results in the assembly, arrangement of constituent parts, or disassembly of a peroxisome. A peroxisome is a small, membrane-bounded organelle that uses dioxygen (O2) to oxidize organic molecules. (Gene Ontology, GO_0007031)
Link: http://amigo.geneontology.org/amigo/term/GO_0007031
